Organism: Homo sapiens
Source: Probes & Drugs

Targets (5):
- RORC (RAR related orphan receptor C): biochemical pActivity 5.45
- MAPT (microtubule associated protein tau): biochemical pActivity 6.1
- RAB9A (RAB9A, member RAS oncogene family): biochemical pActivity 6.0
- NPC1 (NPC intracellular cholesterol transporter 1): biochemical pActivity 5.95
- SMN1 (survival of motor neuron 1, telomeric): biochemical pActivity 5.25

Compound: PD230161
